HOXD10 (homeobox D10)
Homo sapiens, ChEA3 tissue library, prostate

Content: genes co-expressed with the factor in samples of this tissue

Co-expressed genes (300):
HOXD11 ST6GALNAC2 EHD2 TRIM29 ARHGAP23 PPP1R13L MCC ANXA8 TP63 ANXA8L1 NTF4 DAB2IP FAT2 TFCP2L1 LPAR5 TBC1D2 PDLIM1 SIRPA FGFR2 ARL4D ZFP36L1 RAB7B S1PR5 DKK3 KLF7
STOM ITGB6 LTBP2 MOB3B COL7A1 PGAP4 AFAP1L2 NOTCH1 TRAF3IP2 GPR87 KRT15 CASP1 DUOX1 STK24 BLCAP PPL PYCARD HOXD9 DLL1 MRC2 CD82 SERPINB13 NTN4 GPR68 CALML3
PDLIM4 FHL2 GSTP1 CELSR1 HEG1 SFN KRT9 SH3RF2 ARL4C SCNN1A EYA2 DSC3 SOX15 KRT17 UGT1A6 CCDC8 A4GALT CES2 EOGT GABRE NFE2L2 PCDHGC3 SLC12A4 EPAS1 LIMK2
PLK2 IL4R MPZL2 TNS4 BCL11A FZD10 CTB-60B18.23 CDH3 DLK2 FOXQ1 IER2 SNAI2 RNF217 KLK5 CYBA INPP1 DGKA FXYD3 SFRP1 ADGRG1 MMP14 ARPC2 PDPN CDC42EP3 ROR2
GAS6 SNX33 LIMA1 HR COL4A6 ETS2 CAV2 PXDC1 TIMP3 SH3PXD2B KANK1 SLC7A5 SYK THSD1 NECTIN1 EGFR ETHE1 RARG SLC1A3 CORO6 UNC5B SACK1B ARHGEF40 LITAF RAPGEFL1
AC003682.17 CDH13 KRT14 MVP BHLHE40 PKP2 SALL3 DSE ARHGEF4 CGB7 CTD-2135J3.4 TEAD3 MMP28 ZFP36L2 GNA15 ITGB4 SOX7 TMLHE CAST ERCC1 IL20RB NIPAL4 PLCD3 TPST2 GSN
KRT16 NRG1 NAB2 MICALL1 EFNB1 CPA6 FLRT3 RPL5P19 RIPK3 PLXNA2 STING1 FOXC2 PALLD SLC31A2 LPCAT2 DUOXA1 DDR1 PML IGSF3 KLF5 RRAS COL5A1 SDC4 FSTL3 SH3PXD2A
HOMER3 COL17A1 KLK8 TPBG THBS1 FOXO1 ATP2B4 OAT STOX2 PITPNM3 CDKN2B PTPRK SLC38A5 CNN2 TTC7A PERP DRC11 TGM1 STAT6 CELSR2 CAPG GLUL PCSK9 IFI16 GRAMD2A
WNT5B TRIP6 DSP CTB-60B18.22 S100A2 N4BP1 SORCS2 ERF USP31 KRT5 AJUBA IFITM10 MAPKBP1 ERAP2 MTSS2 CAPN1 PSG4 DHRS1 GJB3 NLRP1 S100A14 PLP2 ARHGEF28 ZNF655 CARD10
CHADL GSDME AOPEP CTC-518B2.8 SCPEP1 DEPDC7 ITGA6 NGFR AKIRIN2 CASP4 RP11-295K3.1 GLI3 NDE1 ZSWIM4 DST DBNDD2 NACAD FAM110C AUTS2 RNF152 KRT17P3 DENND2B C1QTNF5 BNC1 LIPE
MXRA5 ZNF185 PPP1R14C ZFP57 MEAK7 ALS2CL PLEKHA1 SERPINB5 GGT6 CIC PLD2 WWC2 KRT17P6 IRF2 FBXO2 KRT19 LAMB1 P3H2 FBLN1 LUZP1 LYPD3 ERCC5 ANO6 CLDN1 TINAGL1
KDSR TPM4 MRTFA KRT17P2 SLC25A28 ARAP3 LRRC8A LGALS2 PRKD2 EVA1C HOXD13 TCF7L1 COL27A1 BICD2 TMEM40 IER5 ZNF385A CERS3 PLXNA1 CAV1 INPP5D RBMS1 RP11-736N17.9 AKR1B10 KRT17P1
